microRNA set: Highly expressed in Adipocyte
Species: Homo sapiens
Database: miEAA, Cellular miRNAome Highly expressed mature

microRNAs (13):
hsa-let-7f-5p hsa-miR-99b-5p hsa-miR-10a-5p hsa-let-7a-5p hsa-miR-143-3p hsa-miR-100-5p hsa-miR-26a-5p hsa-miR-127-3p hsa-miR-125b-5p hsa-miR-199a-3p hsa-miR-21-5p hsa-miR-22-3p hsa-miR-10b-5p
